Gene set: cullin deneddylation
Species: Homo sapiens
Database: Harmonizome dataset GO Biological Process Annotations 2015
Description: The modification of cullins by removal of ubiquitin-like protein NEDD8 (RUB1). (Gene Ontology, GO_0010388)
Link: http://amigo.geneontology.org/amigo/term/GO:0010388
Set type: biological process

Genes (9):
COPS2, COPS3, COPS4, COPS5, COPS6, COPS7A, COPS7B, COPS8, GPS1
